primary miRNA binding
Sus scrofa, Gene Ontology annotations

Binding to a primary microRNA (pri-miRNA) transcript, an RNA molecule that is processed into a short hairpin-shaped structure called a pre-miRNA and finally into a functional miRNA. Both double-stranded and single-stranded regions of a pri-miRNA are required for binding.

Identifier: GO:0070878
Synonyms: pri-miRNA binding; primary microRNA binding
Parent terms: is a RNA binding
Aspect: molecular function
Evidence codes: IBA biological aspect of ancestor; IEA electronic annotation

Genes annotated directly (1):
- DGCR8 (DGCR8 microprocessor complex subunit): enables, IBA; IEA

Genes annotated directly: enables, IEA (4):
DROSHA, PUS10, SRF, SRSF3
